Organism: Homo sapiens
Source: Harmonizome dataset GeneRIF Biological Term Annotations
Set type: biological term
Association: gene-biological term associations from literature-supported statements describing functions of genes
Measurement: association by literature curation

Genes (1169):
A2M, A4GALT, ABCB1, ABCB6, ABCC2, ABCC3, ABCC5, ABCG2, ABL1, ACAN, ACD, ACE, ACHE, ACKR1, ACP2, ACP3, ACP5, ACRBP, ACTA2, ACTN3, ACVR1, ACVR1B, ACVRL1, ADA, ADAM12,
ADAM15, ADAM8, ADAM9, ADAMTS1, ADAMTS13, ADAMTS7, ADGRV1, ADIPOQ, ADIPOR1, ADIPOR2, ADORA1, ADORA2A, ADORA2B, ADRB2, ADSS1, AFP, AGT, AHR, AHSG, AICDA, AKR1C2, AKR1C3, AKT1, AKT2, ALCAM,
ALDH2, ALDH7A1, ALK, ALOX12, ALOX15, ALPL, ALPP, ALPQTL4, AMBN, AMER1, AMH, ANG, ANGPT1, ANGPT2, ANGPTL4, ANKH, ANO5, ANPEP, ANXA2, APC, APEX1, APLN, APOA1, APOB, APOE,
APP, AQP9, AR, AREG, ARHGAP35, ARHGAP45, ARHGEF3, ATF4, ATF6, ATP2B3, ATP2B4, AXL, B2M, B3GAT1, B3GNT5, BAK1, BAX, BCAM, BCL2, BCL2L1, BCL9, BCR, BDKRB2, BDNF, BGLAP,
BGN, BICC1, BIRC3, BIRC5, BLACE, BMP1, BMP10, BMP15, BMP2, BMP3, BMP4, BMP5, BMP6, BMP7, BMP8B, BMPER, BMPR1A, BMPR1B, BMPR2, BMX, BRD4, BSG, BST2, CA1, CABIN1,
CALCA, CALCR, CAMTA1, CARTPT, CASP3, CASR, CAST, CAT, CAV1, CCDC80, CCL19, CCL2, CCL20, CCL3, CCL7, CCN1, CCN2, CCN3, CCN4, CCN5, CCND1, CCND3, CCR2, CCR3, CCR5,
CCR6, CCR7, CD14, CD164, CD1D, CD200, CD200R1, CD226, CD24, CD244, CD274, CD276, CD28, CD33, CD34, CD38, CD4, CD40, CD40LG, CD44, CD47, CD52, CD68, CD7, CD74,
CD79A, CD9, CD96, CDH1, CDH11, CDH2, CDH5, CDKN1A, CDKN1B, CDKN2A, CDKN2B, CDX2, CEBPA, CEBPB, CELA3B, CEMP1, CER1, CES2, CETP, CFLAR, CFTR, CGA, CGB3, CHD7, CHEK1,
CHI3L1, CHIC2, CHIT1, CHRD, CHUK, CIITA, CITED2, CKB, CKLF, CLCN7, CLEC16A, CLEC2D, CLIC4, CMTM5, CNN3, CNR2, COCH, COL15A1, COL18A1, COL1A1, COL1A2, COL2A1, COL3A1, COL6A1, COL7A1,
COL9A2, COMP, COMT, CR1, CR2, CRBN, CREB1, CRH, CRHR1, CRP, CRTAC1, CRTAP, CRY2, CSF1, CSF1R, CSF2, CSF3, CSF3R, CSNK2A1, CST3, CST6, CST9, CSTB, CTBP1, CTHRC1,
CTLA4, CTNNB1, CTSB, CTSK, CTSL, CTTN, CX3CL1, CX3CR1, CXCL1, CXCL10, CXCL12, CXCL13, CXCL16, CXCL2, CXCL5, CXCL8, CXCR4, CXCR6, CYCS, CYP17A1, CYP19A1, CYP1B1, CYP21A2, CYP24A1, CYP26B1,
CYP27B1, CYP2D6, CYP3A7, CYSLTR1, DACH1, DAPK1, DCN, DCSTAMP, DDC, DDR2, DEFB1, DEFB103A, DEFB103B, DEFB4A, DIO2, DKC1, DKK1, DLC1, DLK1, DLX3, DLX5, DMP1, DPP4, DPT, DSPP,
DUSP1, DYM, DYNLT1, E2F1, EDN1, EDNRA, EDNRB, EFNB2, EGFR, EGLN1, EHMT2, EIF2AK3, EIF4EBP1, ELF4, ENG, ENPP1, ENTPD1, EPAS1, EPHA5, EPHB2, EPHB4, EPHX1, EPO, EPOR, ERAP1,
ERBB2, ERBB3, ERCC1, ERCC2, ERCC5, ERG, ERMAP, ESR1, ESR2, ESRRA, ESRRG, ETS1, ETS2, EWSR1, EXT1, EZH2, EZR, F13A1, F2, F2RL1, FAAH2, FABP4, FADD, FAM111A, FAM20C,
FAP, FAS, FASLG, FASN, FCER1A, FCGR2B, FCGR3A, FCN1, FDPS, FETUB, FGF1, FGF2, FGF21, FGF23, FGF6, FGF7, FGF8, FGF9, FGFBP1, FGFR1, FGFR2, FGFR3, FHL2, FKBP10, FKBP5,
FLI1, FLNB, FLT1, FLT3, FLT3LG, FLT4, FN1, FOLH1, FOLR1, FOS, FOSL2, FOXA1, FOXA2, FOXC2, FOXM1, FOXO1, FOXO3, FOXP3, FPR1, FPR2, FRK, FRMD3, FRZB, FSHB, FSHR,
FST, FTH1, FTO, FURIN, FUT4, FXYD5, FZD1, FZD6, FZD9, G6PC3, GALNT3, GAS6, GATA1, GATA2, GATA3, GATA4, GATA6, GBA1, GC, GDF11, GDF15, GDF2, GDF3, GDF5, GDF6,
GDF7, GDF9, GDNF, GFI1, GGCX, GH1, GHR, GHRH, GHRHR, GHRL, GIPR, GJA1, GJB2, GLI2, GLO1, GLUL, GLYAT, GNA11, GNAS, GNB3, GNE, GNL3, GP1BA, GPC3, GPLD1,
GPNMB, GPR55, GPR68, GPRC5D, GPX1, GREM1, GREM2, GRN, GRPR, GSK3B, GSR, GSTM1, GSTP1, GSTT1, GZMB, H19, H3C4, HABP2, HAMP, HAS1, HAS2, HAX1, HBEGF, HBG2, HDAC3,
HES1, HGF, HGFAC, HGS, HIF1A, HJV, HK2, HLA-A, HLA-B, HLA-C, HLA-DRB1, HLA-G, HMGA2, HMGB1, HMOX1, HNF4A, HNRNPA1, HNRNPA2B1, HNRNPD, HNRNPLL, HOXA7, HOXD13, HP, HPSE, HRAS,
HSD11B1, HSD17B10, HSD17B2, HSPA5, HSPB1, HSPB2, HSPB8, HSPD1, HSPE1, HTR1B, IAPP, IBSP, ICAM1, ICAM3, ID1, ID4, IDH1, IDH2, IDO1, IFITM1, IFITM5, IFNAR1, IFNB1, IFNG, IGF1,
IGF1R, IGF2, IGFBP1, IGFBP2, IGFBP3, IGFBP5, IGH, IHH, IKZF1, IKZF3, IL10, IL10RA, IL11, IL12A, IL12B, IL13, IL15, IL15RA, IL16, IL17A, IL17F, IL17RA, IL18, IL1A, IL1B,
IL1R1, IL1RN, IL2, IL21, IL21R, IL23A, IL27, IL2RA, IL3, IL33, IL33R, IL34, IL36A, IL3RA, IL4, IL5, IL6, IL6R, IL6ST, IL7, ILK, IMPDH1, IMPDH2, ING5, INHA,
INHBA, INHBB, INPP4B, INS, INSL3, INSR, IRAK1, IRF4, IRF7, IRF8, IRS2, ITGA2, ITGA4, ITGA5, ITGA6, ITGAL, ITGAM, ITGAV, ITGB1, ITGB3, ITGB7, ITLN1, ITPA, JAG1, JAG2,
JAK2, JUN, JUP, KAZALD1, KCNH1, KCNK2, KCNMA1, KCNN3, KDR, KEAP1, KIR2DL1, KIR2DL4, KIR2DS4, KIR3DL1, KIR3DS1, KIT, KITLG, KL, KLF1, KLF10, KLF3, KLF4, KLK3, KLK4, KLRC2,
KLRK1, KMT2A, KNG1, KRAS, KRT19, KRT20, KTN1, LAMA1, LAMA3, LAMA4, LAMA5, LCN2, LCT, LEP, LEPQTL1, LEPR, LGALS1, LGALS3, LGALS3BP, LGALS9, LIF, LIMS1, LIN28A, LMNA, LMX1A,
LOX, LOXL1, LOXL2, LRP4, LRP5, LRP6, LTBP1, LTBP2, LTF, LUM, MAEA, MAF, MAFA, MAL2, MAP2, MAP2K1, MAP2K2, MAP3K20, MAP3K7, MAPK1, MAPK14, MAPK3, MAPK7, MAPKAP1, MARK3,
MATN3, MC4R, MCAM, MDK, MDM2, MECOM, MECP2, MED19, MEF2C, MEN1, MEPE, MERTK, MESD, MET, MGP, MIA, MIF, MIR10A, MIR1228, MIR126, MIR133A1, MIR138-1, MIR141, MIR143, MIR144,
MIR145, MIR146A, MIR148A, MIR155, MIR15A, MIR16-1, MIR181A2, MIR181C, MIR21, MIR224, MIR23B, MIR27B, MIR29A, MIR29B1, MIR29B2, MIR302A, MIR30A, MIR326, MIR340, MIR34A, MIR34B, MIR637, MIR760, MIRLET7A1, MKI67,
MKX, MMP1, MMP10, MMP12, MMP13, MMP14, MMP2, MMP3, MMP8, MMP9, MMS19, MPL, MPP7, MRC2, MRGPRX2, MSTN, MSX1, MSX2, MTHFR, MTNR1A, MTOR, MTRR, MTTP, MUC4, MVP,
MYB, MYC, MYD88, MYDGF, MYOD1, MYSM1, NAMPT, NANOG, NAT2, NCAM1, NCOA1, NCOA3, NCR1, NCR2, NCR3, NDRG2, NEDD9, NELL1, NES, NEUROD1, NEWENTRY, NF1, NFATC1, NFATC2, NFE2L2,
NFIL3, NFKB1, NFKBIA, NGFR, NLRP3, NME1, NMU, NOCT, NOD2, NOG, NOS2, NOS3, NOTCH1, NOTCH2, NOTCH3, NOX4, NPM1, NPPB, NPPC, NPR3, NPY, NR1D1, NR1H3, NR1I2, NR1I3,
NR3C1, NR4A1, NR4A2, NR5A1, NR5A2, NRAS, NRP1, NSD2, NT5E, NTRK2, NUP98, OPTN, ORAI1, OSCAR, OSGIN1, OSM, OSTN, OXT, OXTR, P2RX1, P2RX4, P2RX7, P2RY1, P2RY14, P2RY2,
P2RY6, P4HTM, PADI4, PALM2AKAP2, PAPPA, PAWR, PAX6, PAX7, PBX1, PCDH7, PCNA, PCOLCE, PDCD1, PDCD1LG2, PDCD5, PDGFA, PDGFB, PDGFRA, PDGFRB, PDIA3, PDLIM7, PDPN, PDX1, PEBP1, PECAM1,
PER1, PER2, PGF, PGR, PHEX, PHOX2B, PIK3CG, PIK3R1, PIM1, PIM2, PIR, PITX2, PLA2G10, PLAC8, PLAT, PLAU, PLAUR, PLCL1, PLEKHO1, PLIN4, PLK1, PLS3, PLXDC1, POMC, PON1,
PON2, POR, POSTN, POU5F1, PPARG, PPP3CA, PPP3CB, PRAME, PRDM2, PRF1, PRG2, PRKCA, PRKCB, PROM1, PRXL2A, PSCA, PSMB5, PTEN, PTGDR, PTGDR2, PTGS1, PTGS2, PTH, PTH1R, PTH2R,
PTHLH, PTK2, PTK2B, PTK7, PTN, PTPN11, PTPN6, PTPRC, PVR, PYY, QPCT, RAC1, RAC2, RAG1, RAG2, RAP1A, RAP1B, RAPGEF3, RARB, RB1, RBL2, RBP4, RCN1, RELA, RELB,
REN, RETN, RHOA, RLN1, ROCK1, ROR2, RORB, RPL13A, RPS19, RPSA, RSPO1, RUNX2, RUNX3, S100A4, S100A8, S100A9, S100B, S100P, S1PR1, SAA1, SATB1, SATB2, SBDS, SCARB1, SCGB2A2,
SCUBE3, SCX, SDC1, SDF4, SECTM1, SELE, SELL, SELPLG, SEMA3A, SEMA3B, SEMA7A, SERPINA5, SERPINB5, SERPINB9, SERPINE1, SERPINF1, SF3B1, SFRP1, SFRP4, SH3GL1, SHBG, SHC1, SHH, SHOX, SIGLEC5,
SIGLEC7, SIGLEC8, SIRT1, SLAMF7, SLC26A5, SLC6A1, SLC6A4, SMAD1, SMAD2, SMAD3, SMAD4, SMAD5, SMAD6, SMAD7, SMURF1, SMYD2, SNAI1, SNAI2, SNX10, SOCS1, SOCS3, SOD1, SOD2, SOST, SOSTDC1,
SOX6, SOX9, SP1, SP7, SPARC, SPI1, SPINT2, SPP1, SPP2, SPRED2, SPTBN1, SQSTM1, SRC, SRD5A1, SRF, SSTR1, STAB2, STAT1, STAT3, STAT5A, STAT5B, STAT6, STC1, STC2, STIP1,
STOM, STS, STUB1, SUPT3H, SVEP1, TAB2, TAC1, TACR1, TANK, TBX21, TBX5, TBXAS1, TCIRG1, TEK, TERC, TERT, TET2, TFF1, TFPI, TFR2, TFRC, TGFA, TGFB1, TGFB2, TGFB3,
TGFBR2, TGFBR3, TGM2, TH, THBS1, THPO, THRA, THRB, THY1, TICAM1, TIMP1, TIMP2, TIMP3, TINF2, TJP1, TLL1, TLR2, TLR4, TLR5, TLR9, TMSB4X, TNC, TNF, TNFAIP3, TNFAIP6,
TNFRSF11A, TNFRSF11B, TNFRSF12A, TNFRSF13B, TNFRSF13C, TNFRSF1A, TNFRSF1B, TNFRSF6B, TNFRSF8, TNFSF10, TNFSF11, TNFSF12, TNFSF13, TNFSF13B, TNFSF14, TNFSF18, TNFSF8, TOP1, TOP2A, TP53, TP63, TP73, TPD52, TPD52L1, TPD52L2,
TPH1, TPMT, TRAF6, TREM2, TRPS1, TRPV4, TRPV5, TRPV6, TSC22D3, TSHR, TUSC2, TWIST1, TWIST2, TYRO3, TYROBP, UBE2I, UBIAD1, UCHL1, UGT2B17, UGT2B7, UQCC1, USF2, USP6, VASH1, VCAM1,
VCP, VDR, VEGFA, VEGFB, VEGFC, VEGFD, VHL, VIM, VIP, VIPR1, VKORC1, VLDLR, VPREB1, VPS13B, VTCN1, VWF, WASF1, WDR5, WNT1, WNT10B, WNT16, WNT3A, WNT4, WNT5A, WNT7B,
WT1, WWOX, WWP1, WWTR1, XBP1, XCR1, XIAP, YARS1, YBX1, YY1, ZAP70, ZBTB16, ZBTB40, ZBTB7A, ZFP36L1, ZFX, ZNF224, ZNF423, ZNF521

Set: bone
The hard form of connective tissue that constitutes the majority of the skeleton of most vertebrates; it consists of an organic component (the cells and matrix) and an inorganic, or mineral, component; the matrix contains a framework of collagenous fibers and is impregnated with the mineral component, chiefly calcium phosphate (85 per cent) and calcium carbonate (10 per cent), which imparts the quality of rigidity to bone. (BRENDA Tissue and Enzyme Source Ontology, BTO_0000140)
